Life stage: 484 min post first-cleavage Ce
Species: Caenorhabditis elegans
Database: WormBase development annotations
Description: The time period encompassing the 484th minute post first cleavage at 20 Centigrade with respect to Sulston's lineage tree.
Identifier: WBls:0000595
Parent terms: is a occurrent; is a C. elegans life stage occurring during 2-fold embryo; part of 2-fold embryo Ce

Genes expressed at this stage: WBPaper00040986 (56):
- tbx-8 (T-box transcription factor tbx-8)
- moe-3 (CCCH-type zinc finger protein moe-3)
- elt-6 (Transcription factor elt-6)
- ceh-16 (Homeobox protein engrailed-like ceh-16)
- C50F7.5 (Basic proline-rich protein)
- tps-2 (Alpha,alpha-trehalose-phosphate synthase;Trehalose-6-phosphate phosphatase C-terminal domain-containing protein)
- attf-4 (AT hook-containing protein attf-4)
- R144.3 (C2H2-type domain-containing protein)
- F21D5.9 (C2H2-type domain-containing protein)
- unc-130 (Forkhead box protein unc-130)
- nhr-69 (Nuclear hormone receptor family member nhr-69)
- cep-1 (Transcription factor cep-1)
- nhr-68 (NR LBD domain-containing protein;Nuclear hormone receptor family member nhr-68)
- myrf-2 (Myelin regulatory factor homolog 2, N-terminal)
- egl-5 (Homeobox protein egl-5)
- pgp-3 (Multidrug resistance protein pgp-3)
- sdz-28 (BTB domain-containing protein)
- dsl-1 (Delta-like protein dsl-1)
- gadr-1 (pseudo)
- pal-1 (Homeobox protein pal-1)
- rbm-26 (C3H1-type domain-containing protein;RRM domain-containing protein)
- cnd-1 (Neurogenic differentiation factor 1)
- cdc-5L (Cell division cycle 5-like protein)
- ttx-3 (LIM/homeobox protein ttx-3)
- dhhc-10 (Palmitoyltransferase)
- madf-10 (MADF domain-containing protein)
- mnm-2 (Zinc finger protein mnm-2)
- nhr-23 (Nuclear hormone receptor family member nhr-23)
- ceh-21 (Homeobox protein ceh-21)
- alr-1 (Homeobox ARX homolog alr-1)
- nfyb-1 (Nuclear transcription factor Y subunit nfyb-1)
- sup-37 (C2H2-type domain-containing protein)
- mab-5 (Homeobox protein mab-5)
- egl-27 (Egg-laying defective protein 27;GATA-type domain-containing protein)
- fkh-4 (Forkhead box protein fkh-4)
- rad-54.L2 (Helicase ARIP4;Helicase ATP-binding domain-containing protein)
- lin-39 (Homeobox protein lin-39)
- lin-26 (Transcription factor lin-26)
- nhr-25 (Nuclear hormone receptor family member nhr-25)
- elt-1 (GATA-type domain-containing protein;Transcription factor elt-1)
- pha-4 (Defective pharyngeal development protein 4)
- ceh-41 (Homeobox domain-containing protein)
- ama-1 (DNA-directed RNA polymerase II subunit RPB1)
- lsy-27 (Zinc finger protein lsy-27)
- zip-8 (bZIP transcription factor 8)
- saeg-2 (Suppressor of activated egl-4 protein 2)
- glp-1 (glp-1/Notch intracellular domain)
- ceh-6 (Homeobox protein ceh-6)
- nhr-49 (NR LBD domain-containing protein;Nuclear hormone receptor family member nhr-49)
- eor-1 (C2H2-type domain-containing protein;Zinc finger protein)
- C25D7.10 (TPT domain-containing protein)
- nhr-171 (Nuclear receptor domain-containing protein)
- die-1 (C2H2-type domain-containing protein)
- ges-1 (Gut esterase 1)
- swsn-7 (ARID domain-containing protein;SWI/SNF chromatin remodeling complex subunit swsn-7)
- ceh-43 (Homeobox domain-containing protein;Homeobox protein ceh-43)
